Organism: Homo sapiens
Source: Enrichr library ENCODE TF ChIP-seq 2015 (part 2 of 2)
Set type: target genes near binding peaks of a transcription factor in ChIP experiments
Resource: http://genome.ucsc.edu/ENCODE/downloads.html

Genes, continued:
MIR4497, MIR4521, MIR4690, MIR4706, MIR4710, MIR4732, MIR4736, MIR4757, MIR4767, MIR4787, MIR638, MIR718, MIR933, MIRLET7BHG, MIS12, MIS18A, MKI67, MKLN1, MKRN3, MLEC, MLF1, MLF2, MLKL, MLLT10P1, MLX,
MMAA, MMAB, MMACHC, MMP28, MMS22L, MNAT1, MNX1, MOAP1, MOB2, MOB3A, MOB3C, MOCS2, MON1B, MORN1, MORN2, MORN4, MOSPD2, MOXD1, MPHOSPH10, MPND, MPP3, MPPE1, MPZL3, MRE11, MRGBP,
MRM1, MRNIP, MRPL10, MRPL11, MRPL15, MRPL17, MRPL2, MRPL20, MRPL27, MRPL3, MRPL32, MRPL39, MRPL41, MRPL44, MRPL46, MRPL47, MRPL49, MRPL58, MRPS11, MRPS15, MRPS16, MRPS17, MRPS18C, MRPS21, MRPS24,
MRPS25, MRPS31, MRPS35, MRPS7, MRPS9, MS4A13, MS4A15, MSANTD4, MSH6, MSI2, MSL1, MSN, MST1R, MT1G, MT2A, MTCP1, MTERF1, MTERF3, MTFR2, MTHFD2L, MTIF2, MTIF3, MTREX, MTRF1L, MUC6,
MUL1, MUTYH, MVB12B, MVP, MXD1, MXD3, MXI1, MYBBP1A, MYBL1, MYBL2, MYH14, MYL12A, MYLK, MYLK3, MYO18B, MYO1B, MYO1F, MYO5A, MYO6, MYO7A, MYOF, MYRF, N4BP2, N4BP2L2, N4BP3,
NAA80, NAALAD2, NABP2, NAGA, NAGLU, NAIF1, NANP, NANS, NAPB, NBEAL1, NBEAL2, NBPF10, NBPF3, NCAM2, NCAPG, NCAPG2, NCBP1, NCBP2, NCBP3, NCK2, NCKIPSD, NCOR1, NCR1, NCR3LG1, NDC1,
NDC80, NDOR1, NDRG1, NDUFA10, NDUFA11, NDUFA13, NDUFA3, NDUFA5, NDUFA9, NDUFAB1, NDUFAF1, NDUFAF8, NDUFB1, NDUFB10, NDUFB3, NDUFB5, NDUFB7, NDUFB8, NDUFB9, NDUFC2, NDUFC2-KCTD14, NDUFS5, NDUFV1, NDUFV2, NEBL,
NECAB3, NECAP1, NEDD4, NEK11, NEK2, NEK4, NEK5, NELFA, NELFB, NELFCD, NEMF, NEURL3, NEURL4, NEUROD4, NFASC, NFE2L1, NFE2L3, NFKBID, NFKBIL1, NFKBIZ, NFS1, NGDN, NGFR, NGRN, NHEJ1,
NHLRC2, NICOL1, NIN, NIP7, NIPA1, NIPSNAP3B, NIT1, NKIRAS1, NKIRAS2, NKRF, NME1, NME1-NME2, NMNAT1, NOA1, NOC2L, NOL11, NOL12, NOL3, NOL7, NOL8, NOP10, NOP2, NOP53, NOP56, NOPCHAP1,
NOSIP, NOTCH1, NOTCH2, NOTCH2NLA, NPTN, NPTX1, NQO1, NQO2, NR1D1, NR1D2, NR1H2, NR2C2, NR2F6, NR3C2, NR4A3, NR6A1, NRBP1, NRBP2, NRG2, NRM, NRROS, NSFL1C, NSG2, NSL1, NSUN3,
NSUN5, NSUN6, NT5C1A, NT5C3A, NT5DC2, NTAQ1, NTN3, NTSR2, NUCB2, NUDC, NUDCD1, NUDT11, NUDT17, NUDT18, NUDT5, NUDT9, NUF2, NUFIP1, NUMA1, NUP133, NUP160, NUP62CL, NUP85, NUSAP1, NUTF2,
NXF1, NXN, OAF, OAS3, OCRL, ODC1, OFD1, OGA, OGFOD3, OGT, OLA1, OLFML2B, OMA1, OPA1, OPLAH, OPRD1, OPTN, OR2L13, ORMDL1, ORMDL3, OSBPL7, OSMR, OST4, OSTF1, OSTM1,
OTUB2, OTULIN, OVCA2, OXLD1, OXR1, OXSM, P4HTM, PA2G4, PAAF1, PABIR3, PACRGL, PACSIN1, PACSIN3, PAIP2B, PAK1IP1, PALB2, PALM3, PAPOLA, PAPSS1, PAQR3, PARD6B, PARK7, PARL, PARN, PARP10,
PARP14, PARS2, PBK, PBRM1, PC, PCBD2, PCCB, PCDHGA3, PCED1A, PCID2, PCNA-AS1, PCNT, PCNX1, PCYT1A, PDAP1, PDCD11, PDCD2, PDE4A, PDE5A, PDE6D, PDE7A, PDGFB, PDHA1, PDHX, PDK1,
PDLIM1, PDLIM3, PDLIM7, PDRG1, PDS5B, PDSS1, PDSS2, PDXP, PDZD11, PEAK1, PEAK3, PECR, PEDS1, PEDS1-UBE2V1, PEF1, PEMT, PEX14, PEX19, PEX3, PFDN2, PFKFB2, PGAM1, PGAP3, PGBD1, PGCKA1,
PHETA1, PHF13, PHF20, PHF21A, PHIP, PHKB, PHKG1, PHKG2, PHLDA2, PHOSPHO1, PHRF1, PHTF1, PI4KB, PIANP, PIAS3, PIEZO1, PIGA, PIGG, PIGT, PIGU, PIGX, PIH1D1, PIK3AP1, PIK3CA, PIK3CG,
PIK3IP1, PIK3R2, PIKFYVE, PILRB, PIM2, PINX1, PIP4K2C, PIP4P2, PISD, PITPNA, PIWIL4, PJA1, PJA2, PKD2L2, PKMYT1, PKP3, PLA2G15, PLA2G3, PLAAT1, PLAT, PLAUR, PLBD1, PLCB3, PLCG1, PLCG2,
PLD3, PLD5, PLEC, PLEKHA1, PLEKHF1, PLEKHG1, PLEKHH1, PLEKHH2, PLEKHJ1, PLEKHM3, PLIN3, PLK3, PLLP, PLOD1, PLOD3, PLPBP, PLRG1, PLS1, PLSCR3, PLTP, PLXNC1, PM20D2, PML, PMS2P3, PMS2P5,
PNISR, PNO1, PNPLA4, PNPT1, PODNL1, PODXL2, POFUT1, POGZ, POLB, POLD4, POLE2, POLG2, POLR1F, POLR2B, POLR2C, POLR2D, POLR2E, POLR3A, POLR3C, POLR3D, POLR3F, POM121, POM121C, POMP, POMZP3,
PON3, POP5, PORCN, POT1, POU4F1, PP14571, PPDPF, PPFIA1, PPFIBP1, PPHLN1, PPIB, PPIC, PPIE, PPIL1, PPM1F, PPM1G, PPM1M, PPP1R13B, PPP1R16B, PPP1R36, PPP1R37, PPP1R42, PPP1R7, PPP2R5B, PPP2R5E,
PPP4R1, PPP5C, PPP6C, PPWD1, PRAME, PRC1, PRDM10-DT, PRDX4, PRELID2, PREX2, PRICKLE1, PRICKLE3, PRIM2, PRKCA, PRKCG, PRKCQ, PRKD1, PRKRIP1, PRMT7, PRMT9, PROCA1, PRORSD1P, PROSER1, PRPF18, PRPF6,
PRR13, PRR16, PRR5, PRRT4, PRSS30P, PRTFDC1, PSD2, PSD4, PSMA3, PSMA5, PSMB3, PSMB5, PSMB6, PSMB7, PSMC1, PSMC3IP, PSMC5, PSMD1, PSMD11, PSMD14, PSMD3, PSMD7, PSMD9, PSME2, PSME3,
PSMG1, PSTPIP2, PTCD1, PTDSS2, PTENP1, PTER, PTGER1, PTGER2, PTGER4, PTGES, PTGR3, PTK2, PTK2B, PTPDC1, PTPN13, PTPN18, PTPN21, PTPN22, PTPRC, PTPRE, PTPRF, PTPRN2, PTRH2, PTS, PUM3,
PURB, PVT1, PWP1, PXK, PXYLP1, PYCR2, PYGB, PYGL, QNG1, QRICH1, QRSL1, R3HCC1, RAB11B, RAB11FIP3, RAB15, RAB20, RAB27A, RAB2B, RAB31, RAB33B, RAB39A, RAB3D, RAB4B, RAB4B-EGLN2, RAB5A,
RAB5C, RAB5IF, RAB6D, RAB8A, RABAC1, RABEP1, RABGGTA, RABL3, RAC2, RAD17, RAD51AP2, RAD52, RAD9A, RADIL, RAET1G, RAET1K, RAI14, RALBP1, RALGAPB, RALGDS, RALGPS1, RANBP6, RAP1B, RAP2B, RARA,
RARS1, RASA1, RASAL2, RASGRP2, RASGRP4, RASSF2, RAVER1, RB1, RBBP9, RBL1, RBM14, RBM14-RBM4, RBM19, RBM20, RBM22, RBM25, RBM26-AS1, RBM27, RBM28, RBM4, RBM47, RBM48, RBM4B, RBMX2, RCAN1,
RCBTB1, RCBTB2, RCOR1, RCSD1, RDM1, REDIC1, REEP2, RELL2, RERE, RETREG2, REXO1, REXO4, RFC4, RFC5, RGS16, RGS2, RGS9, RHBDD1, RHCE, RHD, RHNO1, RHOA, RHOBTB1, RHOQ, RHOT2,
RHPN1-AS1, RIDA, RIGI, RILPL2, RIMKLA, RIMKLB, RIOK1, RIOX2, RIPK2, RLN3, RMND5A, RMRP, RNASEH2A, RNASET2, RNF11, RNF122, RNF123, RNF167, RNF20, RNF207, RNF25, RNF41, RNF43, RNFT1, RNLS,
RNMT, RNPEPL1, RNPS1, ROCK2, ROGDI, RPAIN, RPAP2, RPIA, RPL14, RPL23, RPL26L1, RPL27, RPL29, RPL31, RPL34, RPL37, RPL37A, RPL39, RPL39L, RPL5, RPL9, RPLP1, RPN2, RPP25L, RPP40,
RPPH1, RPRD1B, RPRML, RPS10, RPS10-NUDT3, RPS11, RPS15, RPS16, RPS19BP1, RPS20, RPS26, RPS27, RPS3, RPS6KA4, RPS6KC1, RPUSD4, RRAGA, RRAS, RRM1, RRM2B, RRN3, RRP15, RRP36, RRP7A, RRS1,
RSAD1, RSF1, RSPH3, RSRC2, RTBDN, RTCA, RTF2, RTL6, RTL8A, RTL8C, RTTN, RUSC1-AS1, RUSF1, RWDD3, RXRA, S100A13, S1PR2, SAAL1, SAC3D1, SACK1A, SACK1G, SAGE1, SAMSN1, SAMTOR, SANBR,
SAP18, SART1, SASS6, SAT1, SAT2, SAXO6, SBK1, SBNO2, SCAI, SCAMP5, SCAND2P, SCARA3, SCD, SCFD1, SCG2, SCLY, SCML1, SCN4B, SCN9A, SCNM1, SCO1, SCPEP1, SCRN3, SCUBE1, SDCCAG8,
SDF2, SDHAF4, SEC22B, SEC22C, SEC23IP, SEC24C, SEC31A, SEC61A2, SEC61G, SEC62, SEL1L, SELENBP1, SELENOM, SELENOS, SEMA3F, SEMA5A, SEMA6C, SEMA7A, SENP2, SEPTIN11, SEPTIN5, SEPTIN7P9, SEPTIN9, SERAC1, SERHL2,
SERPINB1, SERPINF1, SETD2, SETD3, SETDB1, SETDB2, SETX, SEZ6, SEZ6L, SF3A3, SF3B1, SFSWAP, SFXN1, SFXN4, SGMS1, SGO2, SGSM1, SH2B1, SH2D3A, SH3BGR, SH3BP1, SH3BP2, SH3GL3, SH3RF1, SHARPIN,
SHF, SHISA5, SHISA7, SHISAL2B, SHMT1, SHOC2, SHQ1, SIGMAR1, SIK2, SIK3, SIKE1, SIRAL1, SIRT3, SIRT4, SIRT5, SIRT6, SIX1, SKA1, SKAP2, SKIL, SKP2, SLAIN1, SLBP, SLC10A7, SLC12A6,
SLC16A10, SLC17A7, SLC20A1, SLC22A15, SLC22A23, SLC22A5, SLC25A1, SLC25A10, SLC25A12, SLC25A16, SLC25A23, SLC25A24, SLC25A28, SLC25A3, SLC25A4, SLC25A46, SLC25A5, SLC26A5, SLC26A6, SLC29A1, SLC29A2, SLC2A4, SLC2A6, SLC30A6, SLC30A7,
SLC31A1, SLC31A2, SLC33A2, SLC35B1, SLC35B3, SLC35D2, SLC35E4, SLC35G2, SLC35H1, SLC37A4, SLC38A4, SLC38A9, SLC39A11, SLC39A9, SLC41A1, SLC46A3, SLC4A2, SLC50A1, SLC52A2, SLC5A5, SLC5A6, SLC66A1, SLC66A3, SLC67A2, SLC68A1,
SLC6A6, SLC6A9, SLC71A2, SLC7A5P2, SLC7A6, SLC7A6OS, SLC8B1, SLC9A1, SLC9A3-OT1, SLC9A5, SLC9A6, SLC9A7, SLC9A7P1, SLC9A8, SLC9C2, SLF1, SLF2, SLIRP, SLU7, SLX4, SLX4IP, SLX9, SMAD3, SMAD7, SMARCB1,
SMARCC1, SMARCD3, SMC5, SMCHD1, SMCO4, SMDT1, SMG8, SMIM10L2A, SMIM15, SMIM20, SMIM24, SMIM26, SMIM29, SMIM3, SMIM7, SMPD1, SMPD2, SMPD3, SNAPC2, SNAPC3, SNCB, SNF8, SNHG11, SNHG15, SNHG32,
SNHG6, SNN, SNORA57, SNORA71E, SNORD17, SNRNP200, SNRPA1, SNRPE, SNX11, SNX14, SNX19, SNX21, SNX25, SNX4, SOAT1, SOCS5, SOD2, SOD3, SOHLH2, SON, SORD, SOWAHD, SP100, SP140L, SP5,
SP8, SPAG17, SPAG7, SPATA13, SPATA20, SPC24, SPC25, SPCS2, SPDYC, SPHK1, SPIN2B, SPIN3, SPIN4, SPMIP4, SPNS2, SPOCK1, SPOP, SPPL2B, SPR, SPRING1, SPRYD3, SPRYD4, SPSB1, SPSB2, SPSB3,
SPTAN1, SPTLC1, SPTY2D1, SQLE, SRBD1, SREK1IP1, SRFBP1, SRGN, SRM, SRP14, SRP68, SRP72, SRP9, SRPRA, SRRD, SRRM2, SRRM3, SRSF11, SS18L2, SSH2, SSR2, SSX2IP, ST6GALNAC1, ST8SIA4, ST8SIA6,
STAG3L4, STAMBP, STARD10, STARD3, STARD4, STARD5, STAT1, STAT2, STAT5B, STEAP3, STIL, STIM1, STIMATE, STIMATE-MUSTN1, STK10, STK11, STK26, STK32C, STK36, STMN3, STN1, STOM, STRADB, STRBP, STRIP1,
STRN, STRN3, STX11, STX16, STX16-NPEPL1, STX3, STXBP4, STXBP5L, SUCLA2, SUCLG1, SUCO, SUGT1P3, SUMO1, SUPT20H, SUPT3H, SUPT5H, SUPT6H, SURF1, SURF2, SURF4, SURF6, SUSD4, SUV39H2, SVOP, SWI5,
SWT1, SYDE2, SYMPK, SYNC, SYNDIG1L, SYNGR2, SYNJ2, SYNM, SYNPO2, SYP, SYT7, SYTL1, SYTL3, TAC3, TACO1, TAF1, TAF10, TAF13, TAF1A, TAF2, TAF4, TAF6, TAFAZZIN, TAGLN2, TAMM41,
TANC1, TAOK1, TAOK2, TAOK3, TARS1, TATDN1, TBC1D10B, TBC1D23, TBC1D32, TBC1D8, TBL3, TBX15, TBX21, TCEA1, TCEANC2, TCF15, TCF7L1, TCIRG1, TCN2, TCP1, TCP11L2, TCTN3, TDP2, TDRG1, TDRKH,
TEC, TECPR1, TEDC1, TEF, TEFM, TENT2, TEP1, TEPSIN, TERC, TESK1, TESK2, TESMIN, TEX9, TFAM, TFB1M, TFCP2L1, TFDP1, TFPI, TFPT, TGS1, THAP10, THAP4, THAP7-AS1, THOC5, THOP1,
THRAP3, THSD1P1, THYN1, TIAL1, TICAM1, TIFA, TIGAR, TIGD7, TIMM10B, TIMM17A, TIMM22, TIMMDC1, TIMP1, TINF2, TIPRL, TIRAP, TJAP1, TKFC, TLCD2, TLCD3A, TLE3, TLK2, TLL2, TLR1, TLR5,
TLR6, TM7SF3, TM9SF2, TMCO1, TMED1, TMED5, TMED8, TMEM101, TMEM106C, TMEM117, TMEM120A, TMEM128, TMEM129, TMEM131L, TMEM135, TMEM140, TMEM14A, TMEM14B, TMEM150A, TMEM150B, TMEM156, TMEM160, TMEM161B, TMEM164, TMEM169,
TMEM175, TMEM184C, TMEM185B, TMEM203, TMEM223, TMEM250, TMEM255B, TMEM259, TMEM273, TMEM41B, TMEM44, TMEM45A, TMEM47, TMEM54, TMEM59, TMEM64, TMEM65, TMEM74, TMEM86A, TMEM8B, TMPPE, TMSB10, TMT1A, TMTC3, TMUB1,
TNFRSF14, TNFRSF25, TNFSF9, TNK2, TNKS, TNRC6A, TNS2, TOB1, TOGARAM1, TOMM20L, TOMM22, TOMM5, TOMM6, TOMM7, TOP2B, TOP3A, TOP3B, TOR1A, TOR1AIP2, TOR4A, TOX4, TP53, TP53BP1, TP53I11, TP53I3,
TP53INP1, TP53INP2, TP53TG1, TPD52, TPGS2, TPP1, TPP2, TPRN, TPST1, TPST2, TPT1, TRABD, TRAIP, TRAM2, TRAPPC14, TRAPPC3, TRIAP1, TRIM13, TRIM14, TRIM21, TRIM23, TRIM25, TRIM33, TRIM37, TRIM56,
TRIM59, TRIM6, TRIM6-TRIM34, TRIM62, TRIP13, TRIP4, TRIP6, TRMT10C, TRMT1L, TRMT2A, TRMT44, TRMT61B, TRNT1, TRPA1, TRPC2, TRPC3, TRPS1, TRPV2, TRPV4, TSC22D2, TSEN15, TSEN34, TSFM, TSG101, TSKU,
TSNAX, TSNAX-DISC1, TSNAXIP1, TSPAN17, TSPAN32, TSPAN7, TSR1, TSR3, TST, TSTD2, TTC17, TTC21B, TTC4, TTC5, TTI1, TTLL13, TTLL5, TTLL7, TTPAL, TUBA1C, TUBA4A, TUBAL3, TUBB1, TUBB2A, TUBGCP4,
TUBGCP6, TUFM, TUT1, TVP23B, TWF1, TXLNG, TXN, TXNDC17, TXNDC2, TXNDC5, TXNRD1, TYW1, TYW3, TYW5, U2AF2, U2SURP, UBA1, UBA52, UBA6, UBA7, UBAP1, UBAP2L, UBASH3A, UBE2D4, UBE2E1,
UBE2J2, UBE2T, UBE3B, UBE3D, UBFD1, UBL5, UBP1, UBQLN2, UBR1, UBR5, UBXN1, UCHL5, UCP2, UEVLD, UFL1, UFM1, UFSP1, UFSP2, UGCG, UGDH, UGGT1, ULK1, ULK3, ULK4, UMPS,
UNC119, UNC50, UNC5A, UNC93B1, UNK, UQCC2, UQCC6, UQCRQ, USE1, USF2, USP13, USP19, USP24, USP25, USP28, USP3, USP30, USP31, USP32, USP35, USP45, USP51, USP9X, USPL1, UTP25,
UTP4, UTP6, UTS2B, VAMP4, VASN, VAV2, VAX2, VCAN, VCPIP1, VCPKMT, VDR, VEZT, VGF, VIP, VMA21, VMP1, VOPP1, VPS11, VPS13B, VPS13D, VPS16, VPS25, VPS26C, VPS33A, VPS33B,
VPS37D, VPS51, VPS53, VPS54, VSIG10, VSIR, VTN, VTRNA1-2, VTRNA1-3, VTRNA2-1, VWA8, WARS1, WARS2, WASF2, WASF3, WASHC2A, WASHC2C, WASHC2EP, WASHC5, WBP4, WDFY1, WDPCP, WDR11, WDR12, WDR19,
WDR24, WDR26, WDR3, WDR36, WDR45, WDR55, WDR70, WDR73, WDR76, WDR77, WDR81, WDR83OS, WIPF3, WIZ, WLS, WNK4, WNT11, WRAP53, WRAP73, WWC2, WWC2-AS2, WWP1, XBP1, XK, XPNPEP3,
XPO7, XRCC5, XRN2, XRRA1, XTBD1, YAE1, YIPF1, YIPF3, YIPF4, YIPF5, YIPF6, YJU2B, YKT6, YLPM1, YME1L1, YPEL1, YTHDF3, ZAP70, ZBED1, ZBED11, ZBED5, ZBED8L, ZBTB21, ZBTB24, ZBTB35,
ZBTB49, ZBTB7A, ZBTB8A, ZC2HC1A, ZC3H18, ZC3HC1, ZCCHC12, ZCCHC17, ZCCHC4, ZCCHC9, ZCRB1, ZDBF2, ZDHHC14, ZDHHC23, ZDHHC3, ZDHHC7, ZEB1-AS1, ZEB2-AS1, ZER1, ZFAND1, ZFAND3, ZFP30, ZFP36, ZFP37, ZFP64,
ZFYVE1, ZFYVE9, ZGPAT, ZKSCAN1, ZKSCAN8, ZMPSTE24, ZNF142, ZNF143, ZNF169, ZNF17, ZNF174, ZNF18, ZNF180, ZNF184, ZNF205, ZNF212, ZNF213, ZNF221, ZNF222, ZNF225, ZNF230, ZNF248, ZNF25, ZNF257, ZNF271P,
ZNF275, ZNF280A, ZNF286A, ZNF292, ZNF3, ZNF300, ZNF321P, ZNF324B, ZNF337, ZNF33B, ZNF354A, ZNF362, ZNF367, ZNF37BP, ZNF395, ZNF41, ZNF425, ZNF426, ZNF431, ZNF436-AS1, ZNF442, ZNF445, ZNF449, ZNF451, ZNF467,
ZNF484, ZNF488, ZNF493, ZNF500, ZNF501, ZNF502, ZNF512, ZNF518B, ZNF521, ZNF526, ZNF527, ZNF530, ZNF543, ZNF544, ZNF546, ZNF552, ZNF554, ZNF561, ZNF562, ZNF57, ZNF580, ZNF581, ZNF582, ZNF586, ZNF587,
ZNF592, ZNF600, ZNF620, ZNF621, ZNF622, ZNF623, ZNF628, ZNF629, ZNF639, ZNF649, ZNF671, ZNF675, ZNF691, ZNF703, ZNF707, ZNF747, ZNF75A, ZNF761, ZNF764, ZNF765, ZNF77, ZNF770, ZNF771, ZNF783, ZNF789,
ZNF79, ZNF791, ZNF8, ZNF804B, ZNF805, ZNF81, ZNF843, ZNF846, ZNF850, ZNF91, ZNHIT1, ZNHIT3, ZRSR2, ZSCAN12, ZSCAN2, ZSCAN21, ZSCAN25, ZSCAN30

Set: UBTF K562 hg19
